Organism: Homo sapiens
Source: Rat Genome Database disease ontology annotations
Evidence codes: IAGP association of genotype and phenotype

Genes annotated directly (1):
- CD3E (CD3 epsilon subunit of T-cell receptor complex): IAGP from ClinVar; IAGP from OMIM; IAGP from ClinVar PMID:15546002; 3 more

Disease: immunodeficiency 18
A primary immunodeficiency disease characterized by onset in infancy or early childhood of recurrent infections with variable severity that has material basis in homozygous or compound heterozygous mutation in the CD3E gene on chromosome 11q23.3.
Identifier: DOID:0111971
Synonyms: CD3-epsilon deficiency; IMD18; immunodeficiency due to defect in CD3-Epsilon
Parent terms: is a autosomal recessive disease; is a primary immunodeficiency disease
